microRNA set: positive regulation of keratinocyte proliferation
Species: Homo sapiens
Database: miEAA, miRPathDB GO Biological process mature

microRNAs (1):
hsa-miR-9-3p
